Gene list: ERVK13-1
Species: Homo sapiens
Database: Enrichr library lncHUB lncRNA Co-Expression
Set type: genes whose expression correlates most with the named gene across public RNA-seq samples
Resource: https://amp.pharm.mssm.edu/lnchub/

Genes (100):
BRWD1, ASH1L, ZNF789, DMTF1, SHPRH, UVSSA, OGT, NBPF19, ZNF493, HECTD4, NR2C2, ARL17A, POU5F2, VPS13C, TAS2R3, USP34, RGL4, MYSM1, C2orf92, ZC3H6, N4BP2L2, CENPC, TRMT10B, TRIM66, ZNF514,
NPIPB8, BDP1, TSSK4, EBLN2, SPDYE16, CATSPER2, ZNF546, TTC14, ANKRD61, NPIPB6, ANKRD36, ZNF814, ADAM20, ZNF780B, ZNF852, PNISR, ZNF891, NPIPB2, VPS13B, WDR27, CARF, KMT2A, UBN2, DNHD1, ZNF26,
CCDC66, RC3H1, BTBD18, BAZ2B, SPDYE1, OCLM, PHC3, PCF11, ZNF717, ZNF141, RBM33, ZNF417, INO80D, ATXN3, HMBOX1, DDX17, ZNF808, SPDYE2B, CPLANE1, TNRC6A, ZBTB37, TNRC6B, C11orf65, CHD2, GPR52,
MDM4, MON2, HEMK1, ZNF782, SREK1, BLTP1, RSKR, TAS2R4, KMT2C, AGO3, GCNT7, ARL17B, SPDYE2, ANKRD36B, RNPC3, SMG1, ZNF445, LRRC37A2, SPDYE5, ANKAR, NKTR, SPATA31G1, NPIPB9, LRRC37A, RBM5
